Relations of Homo sapiens THAP1 in curated interaction databases, through Pathway Commons

THAP1 interacts with ABCC4 (HPRD) [PMID 16189514]; ABCF3 (BioGRID) [PMID 26871637]; ACOT7 (IntAct/BioGRID) [PMID 25416956, 32296183]; AEBP2 (BioGRID) [PMID 21516116]; AKAP17A (IntAct/BioGRID) [PMID 25416956, 32296183]; AKAP9 (IntAct/BioGRID) [PMID 25416956]; AP2B1 (IntAct/BioGRID/HPRD) [PMID 16189514, 25416956]; APP (BioGRID) [PMID 21244100]; ARL6IP4 (IntAct/BioGRID) [PMID 25416956]; BAG5 (IntAct/BioGRID) [PMID 25416956, 31515488, 32296183]; BEND7 (IntAct/BioGRID) [PMID 32296183]; BYSL (IntAct/BioGRID) [PMID 25416956, 32296183]; C1orf216 (IntAct/BioGRID) [PMID 32296183]; C1orf35 (IntAct/BioGRID) [PMID 16189514, 25416956, 32296183]; C7orf50 (IntAct/BioGRID) [PMID 25416956, 32296183]; CDC37 (IntAct/BioGRID) [PMID 32296183]; CDC5L (IntAct/BioGRID) [PMID 20467437]; CDKN1B (IntAct) [PMID 25910212]; CDKN2D (IntAct/BioGRID) [PMID 32296183]; CFTR (IntAct) [PMID 29924966]; CHD2 (IntAct/BioGRID) [PMID 25416956]; CSNK2A1 (IntAct/BioGRID) [PMID 25416956, 29892012, 32296183]; CTBP2 (BioGRID) [PMID 30585266]; DCAF8 (IntAct/BioGRID) [PMID 25416956]; DCTN3 (IntAct/BioGRID) [PMID 26186194, 28514442].
THAP1 interacts with DVL2 (IntAct/BioGRID/HPRD) [PMID 16189514, 31515488]; FAM124A (IntAct/BioGRID) [PMID 25416956]; FAM133A (IntAct/BioGRID) [PMID 25416956, 32296183]; FAM9A (IntAct/BioGRID) [PMID 32296183]; FGF10 (IntAct/BioGRID) [PMID 32296183]; FGF11 (IntAct/BioGRID) [PMID 32296183]; FGF12 (IntAct/BioGRID) [PMID 32296183]; FXR2 (IntAct/BioGRID/HPRD) [PMID 16189514]; GAPDHS (IntAct/BioGRID) [PMID 26186194, 28514442, 33961781]; GAS8 (IntAct/BioGRID) [PMID 32296183]; GFAP (IntAct) [PMID 32814053]; GPATCH2L (IntAct/BioGRID) [PMID 25416956, 32296183]; H4C1 (BioGRID) [PMID 30804502]; H4C11 (BioGRID) [PMID 30804502]; H4C12 (BioGRID) [PMID 30804502]; H4C13 (BioGRID) [PMID 30804502]; H4C14 (BioGRID) [PMID 30804502]; H4C15 (BioGRID) [PMID 30804502]; H4C16 (BioGRID) [PMID 30804502]; H4C2 (BioGRID) [PMID 30804502]; H4C3 (BioGRID) [PMID 30804502]; H4C4 (BioGRID) [PMID 30804502]; H4C5 (BioGRID) [PMID 30804502]; H4C6 (BioGRID) [PMID 30804502]; H4C8 (BioGRID) [PMID 30804502].
THAP1 interacts with H4C9 (BioGRID) [PMID 30804502]; HCFC1 (IntAct/BioGRID) [PMID 20200153, 28486698]; HNF4A (BIND) [PMID 14988562]; HNRNPLL (IntAct/BioGRID) [PMID 25416956, 26871637]; HYPK (BioGRID) [PMID 32296183]; INO80B (IntAct/BioGRID) [PMID 32296183]; KANK2 (IntAct/BioGRID) [PMID 32296183]; KIF20A (BioGRID) [PMID 31586073]; KLF12 (IntAct/BioGRID) [PMID 25416956]; KRTAP10-7 (IntAct/BioGRID) [PMID 25416956]; L3MBTL2 (IntAct/BioGRID) [PMID 32296183]; LASP1 (IntAct/BioGRID) [PMID 25416956]; LMNB2 (IntAct/BioGRID) [PMID 32296183]; LMO3 (IntAct/BioGRID) [PMID 32296183]; LNX1 (IntAct/BioGRID) [PMID 32296183]; METTL13 (IntAct/BioGRID) [PMID 21516116, 32296183]; MFAP1 (IntAct/BioGRID) [PMID 32296183]; MIS18A (IntAct/BioGRID) [PMID 32296183]; MORF4L1 (IntAct/BioGRID) [PMID 25416956]; MORF4L2 (IntAct/BioGRID) [PMID 25416956]; MRPL11 (IntAct/BioGRID) [PMID 25416956, 31515488]; MRPL53 (IntAct/BioGRID) [PMID 32296183]; MYC (IntAct) [PMID 27107014]; MYZAP (IntAct/BioGRID/HPRD) [PMID 16189514]; NDUFAB1 (IntAct/BioGRID) [PMID 32296183].
THAP1 interacts with NDUFV2 (IntAct) [PMID 32814053]; NKAP (IntAct/BioGRID/HPRD) [PMID 16189514]; NKAPD1 (IntAct/BioGRID) [PMID 25416956, 32296183]; NOS3 (IntAct) [PMID 32814053]; NTAQ1 (IntAct/BioGRID) [PMID 21516116, 25416956, 31515488, 32296183]; NUP62 (IntAct/BioGRID/HPRD) [PMID 16189514, 21516116, 25416956, 25910212, 32296183]; OGT (BioGRID) [PMID 20200153]; PAWR (BioGRID/HPRD) [PMID 12717420]; PHF1 (IntAct/BioGRID/HPRD) [PMID 16189514, 32296183]; PHF19 (IntAct/BioGRID) [PMID 32296183]; PID1 (IntAct/BioGRID) [PMID 25416956]; PNKP (IntAct/BioGRID) [PMID 32296183]; POLR2L (IntAct/BioGRID) [PMID 25416956]; POLR2M (IntAct/BioGRID/HPRD) [PMID 16189514]; POU6F2 (IntAct/BioGRID) [PMID 32296183]; PPIG (IntAct/BioGRID) [PMID 25416956]; PRKAA1 (IntAct/BioGRID) [PMID 25416956]; PRR20A (BioGRID) [PMID 25416956, 32296183]; PRR20B (BioGRID) [PMID 25416956, 32296183]; PRR20C (IntAct/BioGRID) [PMID 25416956, 32296183]; PRR20D (IntAct/BioGRID) [PMID 25416956, 32296183]; PRR20E (BioGRID) [PMID 25416956, 32296183]; QKI (IntAct/BioGRID/HPRD) [PMID 16713569]; RAD54L2 (IntAct/BioGRID) [PMID 32296183]; RALY (IntAct/BioGRID) [PMID 32296183].
THAP1 interacts with RALYL (IntAct/BioGRID) [PMID 16189514, 25416956, 25910212, 32296183]; RBM10 (IntAct/BioGRID) [PMID 26871637, 32296183]; RBM39 (IntAct/BioGRID) [PMID 25416956, 32296183]; RIPPLY1 (IntAct/BioGRID) [PMID 25416956, 32296183]; RNF139 (HPRD) [PMID 16189514]; RNF4 (IntAct/BioGRID) [PMID 32296183]; RP9P (BioGRID) [PMID 25416956]; RPL22 (IntAct/BioGRID) [PMID 32296183]; RPS25 (IntAct/BioGRID) [PMID 25416956]; RRM1 (IntAct) [PMID 28486698]; SAP30BP (IntAct/BioGRID) [PMID 25416956]; SERF2 (BioGRID) [PMID 25416956]; SLU7 (IntAct/BioGRID) [PMID 25416956]; SPANXN2 (IntAct/BioGRID) [PMID 32296183]; SPMIP2 (IntAct/BioGRID) [PMID 32296183]; SREK1IP1 (IntAct/BioGRID) [PMID 32296183]; STAG1 (IntAct/BioGRID) [PMID 30021884]; STRBP (IntAct/BioGRID) [PMID 16189514, 25416956, 31515488, 32296183]; TCEA2 (IntAct/BioGRID) [PMID 25416956, 32296183]; TCEANC (IntAct/BioGRID) [PMID 32296183]; TOR1A (IntAct) [PMID 28486698]; TPM3 (IntAct/BioGRID) [PMID 25416956, 32296183]; TRAF5 (IntAct/BioGRID) [PMID 25416956, 32296183]; TRIM26 (IntAct/BioGRID) [PMID 21516116, 25416956, 32296183]; TRIP10 (IntAct/BioGRID) [PMID 32296183].
THAP1 interacts with TTLL10 (IntAct/BioGRID) [PMID 25416956]; TXN2 (BioGRID) [PMID 21988832]; U2AF2 (IntAct/BioGRID/HPRD) [PMID 16189514, 25416956]; UBE2I (BioGRID) [PMID 32296183]; UST (HPRD) [PMID 16189514]; VCX2 (BioGRID) [PMID 32296183]; WT1 (IntAct/BioGRID) [PMID 27229929]; YES1 (IntAct/BioGRID) [PMID 25416956, 32296183]; ZBTB48 (IntAct/BioGRID) [PMID 32296183]; ZCCHC10 (IntAct/BioGRID/HPRD) [PMID 16189514, 25416956, 32296183]; ZGPAT (IntAct/BioGRID) [PMID 32296183]; ZNF385C (IntAct/BioGRID) [PMID 21516116, 25416956, 32296183]; ZNF408 (IntAct/BioGRID/HPRD) [PMID 16189514, 32296183]; ZNF526 (IntAct/BioGRID) [PMID 32296183].